Pathway: Glycine and Serine Metabolism
Species: Rattus norvegicus
Database: SMPDB, Enrichment Map gene sets
Identifier: SMP0000004
Note: members projected from human orthologs

Genes (21):
- Agxt (alanine--glyoxylate aminotransferase)
- Aldh2 (aldehyde dehydrogenase 2 family member)
- Amt (aminomethyltransferase)
- Cth (cystathionine gamma-lyase)
- Dld (dihydrolipoamide dehydrogenase)
- Dmgdh (dimethylglycine dehydrogenase)
- Gamt (guanidinoacetate N-methyltransferase)
- Gars1 (glycyl-tRNA synthetase 1)
- Gatm (glycine amidinotransferase)
- Gcat (glycine C-acetyltransferase)
- Gnmt (glycine N-methyltransferase)
- Maoa (monoamine oxidase A)
- Phgdh (phosphoglycerate dehydrogenase)
- Psat1 (phosphoserine aminotransferase 1)
- Psph (phosphoserine phosphatase)
- Sardh (sarcosine dehydrogenase)
- Sars1 (seryl-tRNA synthetase 1)
- Sds (serine dehydratase)
- Shmt1 (serine hydroxymethyltransferase 1)
- Shmt2 (serine hydroxymethyltransferase 2)
- Srr (serine racemase)
